Organism: Homo sapiens
Source: ChEA3 tissue library, heart
Content: genes co-expressed with the factor in samples of this tissue

Co-expressed genes (300):
FOXJ3, UBE4A, CEP104, KANSL1, MTOR, SPG11, NOL9, DYRK1A, HIPK1, SOCS7, ZNF318, NUP98, GIGYF2, INPP4A, RREB1, MRTFB, ERC1, OTULIN, FAM120B, HTT, SCAF8, NCOA2, ZNF7, PIK3R4, SUDS3,
COX15, SENP5, BICRAL, FBXO34, ARFGEF2, TCEANC2, ZNF507, RPRD2, ANKRD17, TRMT10B, RBM28, TMED8, ZNF623, FAM193A, LRRC57, TNRC6A, AKAP11, SYNRG, WDR20, PRPF8, BMPR1A, CRYZL1, PDE12, AFF1, ZNF445,
HECTD1, EMSY, ICE1, RSPH3, ARMC8, USP38, NR2C2, TFDP2, CDK5RAP2, ZFR, ZNF592, FAM120C, ZSCAN25, TCTN1, ASH1L, GPALPP1, SETD2, KIF1B, ZFYVE26, SON, DNAJC16, SNX19, HEATR6, FAN1, TNKS,
ZNF587, ZZEF1, LATS1, MDM4, CRCP, FBXO21, MSL2, SPTAN1, GK5, PDZD8, CDK13, EXOC8, ZNF236, ATP9A, ARHGAP35, CAPN7, MED17, CHD6, TMEM192, UBN2, PEX13, CRKL, DHX8, ZXDC, SEC24B,
AGO3, ZCCHC14, EPC2, ALG9, SP1, ZCCHC4, TNRC6B, AHCTF1, ECPAS, CHD2, VEZF1, DCAF1, GON4L, POLR2D, DDHD2, ZNF426, MTPAP, GIT2, TNRC6C, USP8, USP7, ZFYVE9, ETV3, ATXN2, SPTBN1,
PRDM10, KBTBD2, TADA2A, GEMIN5, MAP3K4, ULK2, RFFL, ZNF16, ZNF776, USF3, ARFGEF1, FKBP15, ZNF606, MIA3, ELF2, MIDEAS, NUP153, BAZ1B, ANAPC5, PHAF1, COG3, PCDHGB7, FBXW11, ZNF532, BDP1,
MTMR9, MTR, MARCHF6, TENT2, AGFG1, PRDM15, RBM33, SMU1, ZKSCAN3, MAP3K2, SSBP2, RNF34, ZNF548, STK3, DCTN4, SLC60A2, ALS2, RALGAPA2, KLHDC10, BTBD7, BCAS3, DDX6, APC, ZNF562, BAG5,
FBXO42, CEP350, ARHGEF11, TLK2, ZNF394, TAMM41, CLASP1, N4BP1, TRAPPC10, TMCC1, GUF1, PIK3C2B, MKLN1, ICE2, KRIT1, MLH3, ZSCAN30, RNF38, SAR1B, SETX, HUWE1, BRD10, RUFY3, C8orf44, SAMD8,
ZBTB25, FARP2, BTRC, DIDO1, ITPR1, RASAL2, ATG14, ASXL2, SNX1, LRCH1, WDFY2, KPNA4, TEAD1, MED1, HIF1AN, CHD8, SYNJ1, ZNF17, DPP8, SCYL3, BLTP3B, GPATCH8, MAGI1, DDX19A, ZNF407,
MPDZ, UIMC1, SMYD4, RNF168, ANGEL2, GATAD2B, NCBP1, KMT5B, CNOT4, SLK, IFT172, CAMSAP2, TJP1, LONP2, LMTK2, NIPBL, DHX35, TTC17, PHACTR4, AVIL, VEZT, RAPGEF2, ATF7IP, RAD54L2, CDKAL1,
KICS2, YIPF6, OGT, AGO4, RP11-437B10.1, EXOSC6, PHF12, MEIOC, FOXJ2, ZNF329, GDAP2, MBD5, AGO1, OGA, CACUL1, RNF216, DRC3, ZNF518B, ZNF577, BPNT2, UBR5, SFMBT1, SRRD, STARD7, PHF20,
PRORP, CENPC, AHNAK, RBM23, DNAAF9, NAPG, PRKCE, RANBP2, GALC, USP25, SPAG9, MTO1, COA7, CUL4A, INTS2, RIC8B, KIF16B, DICER1, LCLAT1, TASP1, XPO7, RNF180, TSPYL1, HIVEP1, OSBP

Transcription factor: RBSN (rabenosyn, RAB effector)
